Organism: Homo sapiens
Source: Harmonizome dataset HuGE Navigator Gene-Phenotype Associations
Set type: phenotype
Association: gene-phenotype associations by automated GWAS curation
Measurement: genetic association by text-mining

Genes (929):
TNS1, FRMD4A, ALCAM, TNFRSF8, SGK1, IFNB1, ARG2, MAP3K1, PLCB2, SOD2, ELAC2, MMD, ZPBP2, CHRM2, CDH4, IL13, FBN2, HLA-DRB1, NPSR1-AS1, GATA2, SELL, PCDH9, CXCL13, GFRA4, ETV5,
FAM13A, STAT1, CXCR1, CCR3, ADRA1B, JUN, ABO, TMEM132E-DT, ACAN, HDC, KL, HLA-G, CXCL2, HLA-E, TLR6, FANK1, IFNAR1, HMGB1, WT1, CD40LG, KIR2DL4, GNPDA2, RASGRP4, RPS29, SETDB2,
ARG1, CTNNA2, ARRB1, KDM5B, PDE1C, TAFA2, CCL3, MYD88, ITGB7, CNOT6L, PTPRN2, IFNGR2, FCER1G, ADORA2A, ZFR, FHIT, UCN3, IGSF11, IL9R, CCS, IFNA1, CCL22, RUNX3, C5, MUC2,
LTA, CD28, PKDCC, TSLP, ADORA2B, CD53, SLCO2B1, IL7, METTL22, IL26, IL15, HAVCR2, CSK, COL6A5, DKK1, CD300E, FLG, SIGLEC8, IL5RA, IL18RAP, FADS2, CCL5, ITGB5, FCAR, H2AP,
HNMT, IL33R, TNFSF10, DAB1, CCL13, TUSC3, IL5, FUT3, CDH17, NCOA1, IL19, CAT, ATRN, BCL2A1, NTRK2, PIK3C3, RGS5, PRNP, ITGB3, HMOX1, CASP10, FSCB, SLC6A12, CXCL9, OSGIN2,
NTRK1, NPY, CHUK, PECAM1, NPAS3, MMP3, TYK2, ADAM33, IFNAR2, IRF3, CYFIP2, ARRB2, LSM7, RARB, GLCCI1, PDGFA, DUSP1, TGFB1, SPRR2B, MARCHF3, IL4R, BTBD16, MECOM, PRF1, FCER1A,
NFKB2, MICB, C3, MBL2, THRB, CRIM1, AQP5, IFNGR1, IL33, FBXL17, FRAS1, TLR4, PXYLP1, ITPR1, P2RY12, KCTD15, ALOX5AP, RUNX1, KLHL14, NRIP2, IKZF3, SCG2, IL12RB2, IL18R1, TRPA1,
IFNA13, CYP1A1, NR3C1, CSF3R, FUT6, LIG4, NPSR1, GAB1, CYP1B1, SMAD3, PCDH12, CASP1, ATG7, CLCA1, CSMD1, ADORA3, CCL14, PTGS1, TMEM35A, PBX1, TCF12, VCAM1, OPRK1, MUC4, FCGR3B,
PLN, PIAS4, SELENOS, NAT1, MYH7B, CSF1R, UNC5C, CRTAM, AP3S1, HSP90AA1, OFCC1, CPEB2, RAPGEF3, ORMDL3, GSDMA, IRF9, FCGR1BP, CDH1, CTSS, TIRAP, CYP27A1, CLEC16A, MIF, IL17F, SEMA5B,
P2RX7, IL12A, CD3E, WDR36, MKI67, NCOA2, SFRP2, CD14, IFNA14, LTB, ERO1B, HDAC2, FGF20, CRH, PTPRD, TBXT, CHST9, PF4, IRF2, CD86, HRH4, SIGIRR, PDE4D, PDE10A, SPEF2,
CYSLTR1, PYHIN1, DEFB103A, IL27RA, GZMB, IFNA5, SLC1A1, VEGFA, PLA2G7, GRK5, NOX3, CHST8, ANXA1, CD200, GC, SMARCB1, NOS3, IRS2, IL17RA, PARP1, IRF4, MED24, PLAU, IL4, AGER,
CYBA, TGFB2, CCL15, NOD2, ADRB1, RORA, ATPAF1, ACE, ADCYAP1R1, EGFR, PTGS2, TLR7, KLK3, KCNS3, GCLM, NFE2L2, LTC4S, SULF1, VDR, PIAS3, CCL18, FTO, SELP, PTPRE, PTGER3,
PCDH1, STAT5B, LOX, NEGR1, LELP1, REL, IL1R1, CD80, STAT4, YWHAB, GSTO2, CREB3L2, GAL, IL11, CX3CR1, CD4, CSF2RB, SERPINA3, GRAMD1B, CYP2J2, PGAP3, IGHG3, DCANP1, TIMELESS, EREG,
ZNF71, S1PR1, ZSCAN31, CCL1, GSTM3, SELE, IL18, SPP1, DDX39B, WSCD1, CHI3L1, TRA2B, CD27, COG6, CRHR1, GSTT1, WIF1, SREBF1, IL17A, LY86, CCL23, CDKN2A, SH2B1, THSD4, CYP2C19,
IL10RA, CIITA, CD40, BRINP1, IRAK1, SNW1, LY96, HSPA12B, AP3B1, LRRC32, ERBB2, NDFIP1, EFHB, CETP, ADORA1, IL1RN, THRA, DNAH5, CCL24, NFKBIA, SLC11A1, SNN, CCR5, CCR2, MYRIP,
EGR1, CDH26, TRA, CFAP95, CDYL2, TMEM18, CXCL1, TACR1, EZR, DEFB1, BDNF, AICDA, IRAK3, IL17RB, PRKCA, CYP2D6, HLA-A, ZBP1, DOCK1, MUC5AC, MUC5B, NFKBIB, CTTN, IFNG, CMA1,
CTNNBL1, IL2RG, ADAMTSL1, NPPA, PERP, BIRC5, PON2, CMKLR2, MAPK1, LGALS9, SNX9, TP53, CFLAR, IRAK4, TOP2A, SFRP5, PPBP, RGS12, ARFGEF1, MMP12, CCL4, SERPINA6, LYRM9, NR0B2, HLA-DPA1,
ESR1, NRF1, OPHN1, FSTL5, ATP23, CREBBP, CHM, PTCHD1, PLCB1, SCGB3A2, COL26A1, ST3GAL3, DEXI, ICOS, FUT2, TAC3, IL18BP, CXCL12, PON1, RBFOX1, ITLN1, PPARG, FCRL3, BMP2, IL2RA,
TRPV1, FBXL7, FCGR3A, IL27, DAB2IP, ACP1, ACKR1, SFTPB, GSTO1, SOX9, CARD11, EDNRA, ZNF432, CXCR3, COL22A1, CXCL3, RARG, HLA-DQA2, ABCB1, CYP2E1, ICAM1, EPHB6, DEFB4A, SERPINE1, GRK4,
TIMD4, TSPAN11, NOTCH4, CXCL8, MAPK3, ELAVL2, POMC, ZCCHC24, CRP, IL2RB, HAVCR1, ZBTB10, CREM, MIR146A, FOXP3, RASAL2, TLR5, CHRNA3, KCNJ6, CSF3, CCL17, TACR2, GYPA, ITPR2, CYP3A4,
CYP3A7, NOD1, MMP9, CCL8, CYSLTR2, SIGLEC1, TBXA2R, TBX21, ACAA1, MMP1, ALOX12, MPO, SH2B3, CCL16, BSDC1, MC4R, DNAJB1, CHML, CSF2, CREBL2, ARFGEF3, TMEM132B, POLR1H, AGFG1, HSP90AB1,
NPS, SRGAP3, FARP1, ST2, LEMD2, GRM6, OR52J3, BCDIN3D, CCDC26, ELF5, CCL25, MTCH2, KLKB1, PID1, IL1RAP, TLR8, CEP68, RTEL1, TNFRSF1B, IL7R, GHRL, IL16, FKBP4, RUNX2, PDGFC,
CRHBP, NCOR2, HLA-DOA, PTGER2, PFKFB3, MRC1, TERT, IL13RA2, SH3GL3, GYPC, FCGR2B, C3AR1, ADAM8, RAB1A, TF, CHN2, TAC4, IL15RA, IL13RA1, CDHR3, NR1I2, IL24, AGT, STAT3, FYN,
SYNPO2, NGF, PPARGC1B, NALF1, UBE2K, SLC6A4, CYP3A5, TNIP1, FKBP5, SLC22A15, DCAF4, TLR3, TIMP1, CCND1, IL21, IL12B, PRMT3, TNFRSF1A, PTAFR, IRF5, CXCR2, IFNA2, FCGR1A, GZMA, CTLA4,
HRH3, STAT5A, NEFL, F2RL3, LCE3B, NRG1, ADRA2A, CYP2R1, TRG, PSORS1C1, FOXI1, PHLDB1, NR3C2, ADCY9, F13A1, TGFBR2, GSTP1, FAM20B, SLC39A11, HABP2, IL2, CADM1, IL20, HDAC1, PTGFR,
NQO1, CRHR2, TLR1, DNAL1, RGS7BP, STARD8, IL23R, CYP2C9, NCF2, CA10, KCNIP4, NRXN1, PRKCB, IL1R2, SEMA5A, TNFAIP1, CREB5, PTGES3, LTB4R2, IL9, FCGR2A, RNASE3, PTGER4, GRK7, PRIMA1,
KIF3A, UST, NFIX, ADRB2, PLAUR, ALDH2, CFTR, HLA-DQA1, IL1A, PTGDR, IFI6, SFTPD, ABCC1, MYT1, CD55, MMP19, MDM2, STK33, DPH6, PDE11A, ROBO1, EDNRB, IPO13, CD209, CYP27B1,
TIPRL, WWOX, ADGRA1, IL22, NFKBIL1, FGF9, PTGER1, IGHG1, RIT2, PHB1, SMARCE1, SOCS3, HLA-DPB1, HDAC5, MEFV, TBC1D9, KLF15, F2RL1, FCER2, PPP1R12B, TSC22D2, SULT1A1, GSDMB, HTR4, TAP1,
LPA, COL2A1, CXCL16, TLR10, HSPA8, HLA-C, PLCB4, SOCS1, C5AR1, CCN4, MAP3K5, ALOX15, TNF, FCGR2C, ADRA2B, CRB1, TNC, DNAH8, ITGB2, MAGI2, TACR3, CRLF2, DDR1, SFTPC, UGT1A6,
SPINK5, EPHX2, ATP2A2, MS4A2, IL12RB1, GSTA1, NOS1, UBE3C, EPHX1, ADH1B, ADCY2, DLEU7, REPS2, TAP2, PAX8, CTNNB1, FOS, GPX4, HDAC7, SEC16B, SFRP1, CHRM1, CCL19, NGFR, CPM,
TAC1, GTF2IRD1, HP, CCDC174, SOCS2, RAC2, RCBTB1, YIPF6, EDN1, LTB4R, GATA3, CDKN2B, KDR, CHIT1, PLCB3, CCL11, USP38, GBE1, AVPI1, CHRNA5, DEFB104A, ADH5, PTGIR, ANKRD55, PSMB8,
HPGDS, LTF, LEPR, DGKG, GPX1, HLA-DQB1, INSIG2, IFNA6, BDKRB1, HAT1, XRCC1, FAIM2, RIOX2, KITLG, AOAH, DAP3, ADAM18, MT-CO2, BTBD9, DZIP1L, NEK7, IFNA8, ENDOU, TTF2, ITPR3,
CHIA, MC2R, PLAAT1, CCL27, CCL26, IL3, PDE4B, ELP1, IKBKB, CYP1A2, CHRM3, BDKRB2, ADAM23, GPRASP1, CTH, NAT2, CCL3L1, GNLY, STIP1, CXCL5, TLR2, CD274, CXCL14, ADCY7, NRG3,
MYLK, SLC6A7, ITK, CALHM4, IL10, MYB, CDH13, ACVRL1, HHIP, PTGDR2, PWAR1, EHF, ROBO2, LTA4H, IFI16, KCNMB1, NUDT4, JAK1, F2R, CREB1, TLR9, CCL28, PHF11, RYR2, HLA-DRA,
IRF1, TMTC2, XIAP, TRPV4, IL6, DPP10, LCE3C, MUC7, GSTCD, HLF, KCNE4, MATN2, PLEKHG3, PDGFRA, NUDT12, TNFSF13B, TPO, CCL7, FADS1, IL1B, JAK2, LEP, ADCYAP1, KAT2B, GSDMC,
RREB1, TAAR1, PLA2G4A, IL6R, COL18A1, TLN1, ADA, CASP8, INPP4A, CYP24A1, GSTM1, RLN1, CCL2, ALOX5, PCDH20, TLE4, TGFBR3, HRNR, SERPINB4, MFNG, HDAC3, STAT6, MUC1, VIP, CX3CL1,
PTPN22, GRIK2, CXCL6, AOC1, SCGB1A1, HLA-B, ATG5, TRB, IL10RB, GPR37, MTHFR, TNFRSF13B, LBP, ALG9, OPN3, SERPINA1, NOS2, PDCD4, IRAK2, SOCS5, DCBLD2, STAT2, CTNNA3, TRAF6, TGFBR1,
DENND1B, RAD50, HLX, RGS16

Gene list: Asthma
A bronchial disease that is characterized by chronic inflammation and narrowing of the airways, which is caused by a combination of environmental and genetic factors. The disease has_symptom recurring periods of wheezing (a whistling sound while breathing), has_symptom chest tightness, has_symptom shortness of breath, has_symptom mucus production and has_symptom coughing. The symptoms appear due to a variety of triggers such as allergens, irritants, respiratory infections, weather changes, exercise, stress, reflux disease, medications, foods and emotional anxiety. (Human Disease Ontology, DOID_2841)
